Organism: Canis lupus familiaris
Source: Gene Ontology annotations
Aspect: biological process
Evidence codes: IEA electronic annotation; ISS sequence or structural similarity

Genes annotated directly (2):
- ZP3 (zona pellucida glycoprotein 3): involved in, IEA; ISS
- CD40LG (CD40 ligand): involved in, ISS; IEA

Genes annotated directly: involved in, IEA (8):
FCER1G, IL1RAP, RARA, PRKCZ, CEBPB, HAVCR2, CD28, SYK

GO term: positive regulation of interleukin-4 production
Any process that activates or increases the frequency, rate, or extent of interleukin-4 production.
Identifier: GO:0032753
Synonyms: positive regulation of IL-4 production; up regulation of interleukin-4 production; up-regulation of interleukin-4 production; upregulation of interleukin-4 production
Parent terms: is a positive regulation of cytokine production; is a regulation of interleukin-4 production
Regulates: positively regulates interleukin-4 production
